GO term: negative regulation of erythrocyte clearance
Species: Rattus norvegicus
Database: Gene Ontology annotations
Description: Any process that stops, prevents, or reduces the frequency, rate, or extent of erythrocyte clearance.
Identifier: GO:0034107
Synonyms: negative regulation of RBC clearance; negative regulation of red blood cell clearance
Parent terms: is a negative regulation of immune system process; is a negative regulation of tissue remodeling; is a regulation of erythrocyte clearance
Regulates: negatively regulates erythrocyte clearance
Aspect: biological process
Evidence codes: ISO sequence orthology

Genes annotated directly (2):
- Cd24 (CD24 molecule): acts upstream of or within, ISO
- Ypel4 (yippee-like 4): acts upstream of or within, ISO
